# isolated anhidrosis with normal sweat glands

Organism: Homo sapiens
Source: Alliance of Genome Resources disease annotations
Evidence codes: IAGP association of genotype and phenotype; IEA electronic annotation

An anhidrosis that has material basis in homozygous mutation in the ITPR2 gene on chromosome 12p11.

Associated genes (1):
- ITPR2 (inositol 1,4,5-trisphosphate receptor type 2): implicated via orthology, IEA based on Itpr2 (Mmu) | implicated, IAGP

Identifier: DOID:0060603
Synonyms: ANHD; Dann-Epstein-Sohar syndrome; ITPR2-RELATED CONDITION
Parent terms: is a anhidrosis
